Gene list: smooth muscle cell
Species: Homo sapiens
Database: Harmonizome dataset TISSUES Curated Tissue Protein Expression Evidence Scores
Description: Muscle tissue that lacks cross striations, that is made up of elongated spindle-shaped cells having a central nucleus, and that is found in vertebrate visceral structures (as the stomach and bladder) as thin sheets performing functions not subject to conscious control by the mind and in all or most of the musculature of invertebrates other than arthropods. (BRENDA Tissue and Enzyme Source Ontology, BTO_0004576)
Set type: tissue
Association: protein-tissue associations by integrating evidence from manual literature curation
Measurement: association by literature curation

Genes (1):
- LRFN3 (leucine rich repeat and fibronectin type III domain containing 3)
